resistance to chemicals: decreased (hygrolidin)
Saccharomyces cerevisiae S288C, Saccharomyces Genome Database phenotype annotations

Parent terms: is a resistance to chemicals: decreased

Genes whose perturbation gives this phenotype (40):
- APM3 (Apm3p): null, heterozygous diploid, systematic mutation set PMID:24360837
- CDC73 (Cdc73p): null, heterozygous diploid, systematic mutation set PMID:24360837
- CLC1 (clathrin light chain CLC1): null, heterozygous diploid, systematic mutation set PMID:24360837
- ELO3 (fatty acid elongase ELO3): null, heterozygous diploid, systematic mutation set PMID:24360837
- GCD10 (tRNA 1-methyladenosine methyltransferase subunit GCD10): null, heterozygous diploid, systematic mutation set PMID:24360837
- HRB1 (mRNA-binding protein): null, heterozygous diploid, systematic mutation set PMID:24360837
- INP53 (phosphatidylinositol-3-/phosphoinositide 5-phosphatase INP53): null, homozygous diploid, systematic mutation set PMID:24360837
- IPT1 (inositolphosphotransferase): null, heterozygous diploid, systematic mutation set PMID:24360837
- LAF1 (Laf1p): null, heterozygous diploid, systematic mutation set PMID:24360837; null, homozygous diploid, systematic mutation set PMID:24360837
- MRF1 (Mrf1p): null, heterozygous diploid, systematic mutation set PMID:24360837
- NEJ1 (Nej1p): null, heterozygous diploid, systematic mutation set PMID:24360837
- PHB1 (prohibitin subunit PHB1): null, heterozygous diploid, systematic mutation set PMID:24360837
- PHO84 (phosphate transporter PHO84): null, heterozygous diploid, systematic mutation set PMID:24360837
- PTK2 (protein kinase PTK2): null, heterozygous diploid, systematic mutation set PMID:24360837
- RAV2 (Rav2p): null, homozygous diploid, systematic mutation set PMID:24360837
- RTG3 (Rtg3p): null, heterozygous diploid, systematic mutation set PMID:24360837
- SET6 (Set6p): null, heterozygous diploid, systematic mutation set PMID:24360837
- SHO1 (osmosensor SHO1): null, heterozygous diploid, systematic mutation set PMID:24360837
- SNF7 (ESCRT-III subunit protein SNF7): null, heterozygous diploid, systematic mutation set PMID:24360837
- STB2 (Stb2p): null, heterozygous diploid, systematic mutation set PMID:24360837
- STV1 (H(+)-transporting V0 sector ATPase subunit a): null, heterozygous diploid, systematic mutation set PMID:24360837
- TAF12 (Taf12p): null, heterozygous diploid, systematic mutation set PMID:24360837
- THS1 (threonine--tRNA ligase THS1): null, heterozygous diploid, systematic mutation set PMID:24360837
- VMA1 (H(+)-transporting V1 sector ATPase subunit A): null, heterozygous diploid, systematic mutation set PMID:24360837
- VMA10 (H(+)-transporting V1 sector ATPase subunit G): null, heterozygous diploid, systematic mutation set PMID:24360837
- VMA11 (H(+)-transporting V0 sector ATPase subunit c'): null, heterozygous diploid, systematic mutation set PMID:24360837
- VMA16 (H(+)-transporting V0 sector ATPase subunit c''): null, heterozygous diploid, systematic mutation set PMID:24360837
- VMA3 (H(+)-transporting V0 sector ATPase subunit c): null, heterozygous diploid, systematic mutation set PMID:24360837
- VMA4 (H(+)-transporting V1 sector ATPase subunit E): null, heterozygous diploid, systematic mutation set PMID:24360837
- VMA7 (H(+)-transporting V1 sector ATPase subunit F): null, heterozygous diploid, systematic mutation set PMID:24360837
- VPS5 (sorting nexin 1): null, homozygous diploid, systematic mutation set PMID:24360837
- VPS52 (Vps52p): null, heterozygous diploid, systematic mutation set PMID:24360837
- XDJ1 (Xdj1p): null, heterozygous diploid, systematic mutation set PMID:24360837
- YCL007C: null, heterozygous diploid, systematic mutation set PMID:24360837
- YNL190W (uncharacterized protein): null, heterozygous diploid, systematic mutation set PMID:24360837
- YOL162W (uncharacterized protein): null, heterozygous diploid, systematic mutation set PMID:24360837
- YOR1 (ATP-binding cassette transporter YOR1): null, heterozygous diploid, systematic mutation set PMID:24360837; null, homozygous diploid, systematic mutation set PMID:24360837
- YOR331C: null, heterozygous diploid, systematic mutation set PMID:24360837
- YPR089W (uncharacterized protein): null, homozygous diploid, systematic mutation set PMID:24360837
- YPR170C: null, heterozygous diploid, systematic mutation set PMID:24360837; null, homozygous diploid, systematic mutation set PMID:24360837
